microRNA set: TOP1MT
Species: Homo sapiens
Database: miEAA, NPInter mature

microRNAs (4):
- hsa-miR-143-3p
- hsa-miR-4770
- hsa-miR-6088
- hsa-miR-665
